TLR4 (Homo sapiens): relations recorded in MSigDB transcription factor motif sets

TLR4 has its expression controlled by ELF1; ESRRA; GABPA; GABPB2; SPI1; SREBF1.